# site of polarized growth

Organism: Arabidopsis thaliana
Source: Gene Ontology annotations
Aspect: cellular component
Evidence codes: IDA direct assay

Any part of a cell where non-isotropic growth takes place.

Genes annotated directly (1):
- RAC3 (RAC-like 3): located in, IDA PMID:11387211

Further genes annotated to more specific terms (33):
ABCG28, AGP23, ALA3, ANX1, ANX2, ARO1, AT1G03050, AT1G49490, AT2G15880, AT3G02810, AT3G19020, AT4G02650, AT4G33970, AT5G16500, AT5G36925, AT5G49680, AT5G60930, AT5G64180, EXO70A1, EXO70A2, ICR1, PMEI1, PMEI2, PRK3, PRK6,
RABA4B, RABA4D, RHD4, RIP4, SEC3A, SGP2, SYP131, VAMP726

Identifier: GO:0030427
Parent terms: is a cellular anatomical structure
Child terms with annotated genes: growing cell tip (33)
